Gene list: GOCC_NUCLEAR_REPLICATION_FORK
Species: Mus musculus
Database: MSigDB 2026.2.Mm, GO cellular component
Description: nuclear replication fork
Exact source: GO:0043596

Members (45):
Baz1b, Bcas2, Carm1, Cdc5l, Cdc5lrt8, Cdc5lrt9, E2f6, Eme1, Eme2, Ercc5, Etaa1, Helb, Hltf, Mcm10, Mms22l, Mus81, Parp1, Pcna, Plrg1, Pola1, Pola2, Pold1, Pold2, Pold3, Pold4,
Prim1, Prim2, Prpf19, Rad51c, Rev1, Rpa1, Rpa2, Rpa3, Smarca5, Smarcad1, Smarcal1, Timeless, Tipin, Tonsl, Trex1, Wdhd1, Xpa, Xrcc3, Zmiz2, Zranb3
